Organism: Macaca mulatta
Source: Gene Ontology annotations
Aspect: molecular function
Evidence codes: IBA biological aspect of ancestor; IEA electronic annotation; ISS sequence or structural similarity

Genes annotated directly (2):
- PPIA (peptidylprolyl isomerase A): enables, IEA; IBA; ISS
- PPIB (peptidylprolyl isomerase B): enables, IBA; IEA; ISS

Genes annotated directly: enables, IEA; IBA (9):
- PPIG (peptidylprolyl isomerase G)
- PPID (peptidylprolyl isomerase D)
- PPIL3 (peptidylprolyl isomerase like 3)
- PIN1 (peptidylprolyl cis/trans isomerase, NIMA-interacting 1)
- FKBP9 (FKBP prolyl isomerase 9)
- PPIE (peptidylprolyl isomerase E)
- FKBP2 (FKBP prolyl isomerase 2)
- PTPA (protein phosphatase 2 phosphatase activator)
- NKTR (natural killer cell triggering receptor)

Genes annotated directly: enables, IEA (16):
- FKBP3 (FKBP prolyl isomerase 3)
- FKBP11 (FKBP prolyl isomerase 11)
- PPIL6 (peptidylprolyl isomerase like 6)
- AIP (aryl hydrocarbon receptor interacting protein)
- TRIM5 (tripartite motif containing 5)
- FKBP8 (FKBP prolyl isomerase 8)
- FKBP7 (FKBP prolyl isomerase 7)
- PPIL4 (peptidylprolyl isomerase like 4)
- RANBP2 (RAN binding protein 2)
- CWC27 (CWC27 spliceosome associated cyclophilin)
- AIPL1 (aryl hydrocarbon receptor interacting protein like 1)
- PPIL2 (peptidylprolyl isomerase like 2)
- PIN4 (peptidylprolyl cis/trans isomerase, NIMA-interacting 4)
- FKBP14 (FKBP prolyl isomerase 14)
- FKBP15 (FKBP prolyl isomerase family member 15)
- FKBP6 (FKBP prolyl isomerase family member 6 (inactive))

Genes annotated directly: enables, IBA; IEA (19):
A0A5F8A0A9, F6YD24, FKBP1A, FKBP4, PPIF, A0A5F8A6W5, PPIC, A0A1D5QHK7, A0A5F7ZZI9, FKBP5, A0A5F8A222, F6PMJ6, FKBP10, FKBP1B, A0A5F8AF49, PPIH, PPWD1, PPIL1, LOC100430373

GO term: peptidyl-prolyl cis-trans isomerase activity
Catalysis of the reaction: peptidyl-proline (omega=180) = peptidyl-proline (omega=0).
Identifier: GO:0003755
Synonyms: cis-trans proline isomerase activity
Parent terms: is a cis-trans isomerase activity; is a catalytic activity, acting on a protein
